Organism: Homo sapiens
Source: Harmonizome dataset Phosphosite Textmining Biological Term Annotations
Set type: biological term
Association: protein-biological term associations by occurrence of biological term in abstracts of publications describing phosphosite on protein
Measurement: association by text-mining

Genes (429):
PRKCZ NPHS1 SH2B2 AEBP1 TFAP2A RELB EFNB1 ALOX5 KSR1 HAND1 SRC TBC1D4 NUP153 MYC PRKCE KIT ETS2 MKNK1 ZFP36L1 FGFR4 PTBP1 PRKAA2 NET1 ERBB2 DAPK3
EIF3H UBTF NUP50 FOXO1 PTPN1 RACGAP1 LIFR LIPE LLGL1 BCL3 SH3GLB1 TSC2 DUSP5 H3C1 SUFU ARRB1 PKN1 CCND1 ACP1 JAK3 STAT5A SLC2A4 SIRPA RHOA VAV3
CDKL5 HSPB1 TOB2 NFKB2 DGAT1 CLASP2 PDGFRB DDR2 RAF1 FOS FGFR3 DOK1 PTPRR REM1 INSR EWSR1 MKNK2 CCND2 LIMK2 TP53 SKP2 RTKN PPP1R14B EIF4E MAP2
USF1 CAV1 HTR2C HDAC4 BRAF YAP1 TLX1 KCNJ3 VIM CRKL TSSK3 MARCKS LCK NCBP1 PPP1R12A ARHGEF2 RARA RRAD RASSF1 CEACAM1 NFATC4 SOS1 PTTG1 MECP2 ETV6
BTK GRB2 CDH1 SYK SDC4 CRK ESR1 EMD IL6ST NFKBIA CIZ1 PPARG SNAI1 ATM RACK1 EZH2 EPHA4 PLIN1 PAK1 MPL GAB2 MAPK1 MAP2K1 DUT FGFR1
NR1D1 SIK1 AMPH PKN2 DBNL ELK1 CLNS1A NR4A1 SH2B1 CASP9 CTNND2 EIF2S1 HSPB6 PAK4 RRAS FLT4 CTNNB1 MOS FBXO4 CUX1 KRT20 KRT8 TRAF2 TP73 PRLR
MAPK3 CDKN1C NUP210 MITF RUNX2 MYL12B DGKA PLD1 LGALS3 MAPK8 GSK3A CEBPA NTRK2 WASF2 PPP2R5B HOXB7 FYB1 NTRK3 PRKCQ PFN1 NOTCH1 PRKAA1 PTEN STMN1 WAS
NFKBIB IRS1 TOB1 TIE1 ANP32B PA2G4 GLI2 RPS6KB2 NDEL1 CDCA7 H2AX PELP1 NHERF1 PXN CAMK2A CFL1 CTTN VCL RAPGEF1 CORO1B ULK3 ATF2 RB1 TICRR REM2
SUDS3 BAD MET KRAS GEM LATS2 LRATD1 L1CAM RPS6KA1 MAP2K2 RASGRF1 CYTH3 GJA1 CBLB PTK2B OAZ2 CEBPB ZBTB4 LIMA1 PTK2 CDK2 ARAP3 SPHK1 MCM2 PER2
CSF2RB RPS6KA3 DDR1 GRIA2 PIN1 BCL2L11 PAWR YWHAH MCTS1 GTF2I CDKN1B ILK SP1 HMOX1 SIK2 AKT2 PDE3B RELA JAK2 RIN1 PPP1R14A RALGAPA2 PRKCI RPS6 BIK
PPP1CA SMAD7 GIT1 PAK2 ARHGAP24 VAV1 TSC1 MAPKAPK2 PITPNB BMAL1 STK17B EZR GLI1 ZFP36 SMAD2 RET NF2 MAPK14 CBX5 PTPN11 ARHGAP31 JDP2 VCP YWHAB ETS1
BCAR1 M6PR STAT3 MDM2 GNAQ RDX SORBS3 FHIT CSF1R LASP1 TEK ZC3HC1 STAT1 EDC3 CBL EIF2AK2 TRIM28 MAPT SMYD3 FLT1 SH3BP4 FRS2 SPEN IRAK1 EXO1
FGF10 NFKB1 TFCP2 MEF2C PRKCA AKT1S1 SRF TRIP6 TBC1D1 DZIP1 CREB1 SMYD2 DOK2 PRKACA CLOCK ERF SOCS3 PLCG1 ATG5 JUN TGM1 ARHGDIA MAPKAPK5 CDKN1A ERBB3
ENOX2 H3-3B PRKD1 AURKA PTPRA STK4 LIG1 RPTOR NTRK1 THOC5 COPS6 EGFR GATA1 EGR1 EIF4EBP1 PRKCB NOS3 AKAP12 GHR CDK1 MTSS1 PLCB1 CCKBR ADRB2 CAVIN1
AKT1 FYN IRF3 MSN CREM ARHGEF7 STAT4 PRDX1 STIP1 IFI16 ITGB7 MYOD1 TARDBP E2F1 KHDRBS3 NR5A1 ATF1 CDK6 CENPE FGF2 FOXO3 EPHB2 CHEK1 KLF11 YWHAZ
STAT5B ERBB4 GNG12 CNN3 PLCD1 HDAC5 GSK3B SHC1 MPZL1 CAV2 CTNND1 CCNE1 SGK1 IGF1R PSTPIP1 TAL1 BID ROCK2 MCM3 PLK2 HDAC9 CHUK TBX2 ACACA PML
PRKCD KDR SPRY2 ANXA2 AATF TCF3 DDIT3 RPS3 TDG RPS6KB1 ABL1 ZBED3 JUNB KRT6C MAP3K3 NPM1 DYRK2 FOXO4 GRB7 RARB CCR5 RABEP1 BNC1 MAPK9 PDPK1
ELK3 STXBP4 MAPK7 RRN3

Gene set: 3t3-cells
